Organism: Homo sapiens
Source: ChEA3 tissue library, pancreas
Content: genes co-expressed with the factor in samples of this tissue

Co-expressed genes (300):
STK11, CDC37, MAP2K7, CSNK1G2, TRIP10, CTB-50L17.10, INO80E, BTBD2, MFSD12, MTA1, DAZAP1, PRICKLE3, DCAF15, MIER2, CEP131, KRI1, CC2D1A, PNKP, TAFAZZIN, UCKL1, STX10, REXO1, STK25, SF3A2, KMT2B,
SELENOO, TSC22D4, MVB12A, TRMT1, APBA3, TBC1D17, ZNF444, GTPBP3, SIGIRR, XAB2, NFATC2IP, MIIP, NDE1, ZNF205, QPCTL, MYO9B, SPATA20, ZNF653, SLC26A6, RABL6, SIRT6, NELFA, INTS11, POLRMT, NADK,
DENND3, OGFR, MRI1, NUP62, CCHCR1, C1orf159, TBCD, FBF1, PRR14, GIPC1, GRTP1, EVI5L, FKBP8, SIRT7, STAG3L1, LRRC45, CLASRP, INO80B, RABEP2, EML3, KMT5C, ZGPAT, DUS1L, UBALD1, PDE4A,
MAP2K2, RRAS, ABHD17A, DHX34, TRMT2A, ZNF517, GATD1, ZDHHC8, PBX4, EHMT2, CCDC9, TSEN54, TRABD, RPS6KB2, MBD3, RARG, XYLT2, HDAC10, IDUA, IRF3, PIDD1, SHARPIN, WASH7P, PLD2, CACTIN,
HSF1, LZTS2, FAAP100, KIFC2, TRAF2, BRAT1, UNKL, CCDC142, ALDH16A1, PIM3, ADAT3, ZBTB7A, SIPA1, YIF1B, ZMIZ2, EGFL8, PRKD2, PRR5, CTDSP1, RAB40C, NPEPL1, ESRRA, CCDC61, RNF126, RFNG,
ZNF707, DGKQ, ZMYND8, FAM3A, YJU2B, LIME1, DTX2P1, RFX1, MACROD1, IKBKG, ZFTRAF1, POLM, CARD19, TMEM44, SH2B2, CEP152, GSDMD, RDH13, NFKB2, ANAPC2, LRSAM1, ZNF768, TMEM259, TSNARE1, CDK11B,
GAK, AL513122.1, SNRNP70, GIGYF1, PCED1A, MTG2, CCDC57, ANKRD13D, TRIM11, STXBP2, MIGA2, INSL3, DVL1, ABCA7, NDUFV1, AP2A1, LRRC14, UBALD2, LMTK3, AC145212.2, PPAN, GLI4, IGHMBP2, HAGHL, GTF2IRD1,
GRAMD1A, GTPBP6, RHOT2, ASPSCR1, NOXA1, PROSER3, KAT2A, GGA1, HOMER3, STAG3L3, PFKL, PRKRIP1, ACBD4, SPSB3, WASH3P, KLHL17, ZNF276, E4F1, MLKL, CAPN10, FBXL6, DENND6B, MUTYH, SBNO2, SAMD1,
FHOD1, DDX51, ZNF692, RP11-274B21.3, RHBDF2, EHMT1, PACS2, PPP1R12C, LIPE, PRR12, ZBTB7B, MAZ, FZR1, CRACR2B, ABCC10, DOCK6, STX4, SIN3B, CIAO3, TIPE1, MYL5, PEDS1, ZNF579, TUBGCP2, POLL,
SPDYE10, RCCD1, PNPLA2, ERF, RGS14, NELFB, SHKBP1, MIB2, ENTREP3, ADCK5, GRK2, RBM10, TONSL, FBXO46, SEMA6B, MZF1, GYS1, TCF3, SPDYE3, SYMPK, SNRPA, SPPL2B, GPS1, USP21, ANKRD11,
SIX5, PTOV1, AXIN1, OTUD5, FLYWCH1, PPM1F, ATAD3B, VPS37B, CORO1B, PAXX, DGAT1, ZNF500, BRD9, PCSK4, MAP3K11, MNT, NR1H2, ARHGEF1, MPST, CABIN1, RP4-583P15.15, INPP5E, ARRDC1, TRPM4, VPS9D1,
EPN1, TEPSIN, ATAD5, MIS18BP1, BRF1, PMS2P3, FAM156B, D2HGDH, PLCB3, MED25, FASTK, SLC12A9, PKN3, IMPDH1, MROH1, SULT1A3, NECAB3, SLC8B1, KLHDC4, PHRF1, WASHC1, TRIM47, GAS2L1, BICRA, SLC29A2

Transcription factor: HMG20B (high mobility group 20B)
